# synaptic vesicle membrane organization

Organism: Mus musculus
Source: Gene Ontology annotations
Aspect: biological process
Evidence codes: IBA biological aspect of ancestor; IEA electronic annotation; IMP mutant phenotype; ISO sequence orthology; ISS sequence or structural similarity

A process that is carried out at the cellular level which results in the assembly, arrangement of constituent parts, or disassembly of the membrane surrounding a synaptic vesicle.

Genes annotated directly (8):
- Ap3b1 (adaptor-related protein complex 3, beta 1 subunit): acts upstream of or within, IMP PMID:15537701 | involved in, IEA
- Ap3b2 (adaptor-related protein complex 3, beta 2 subunit): acts upstream of or within, IMP PMID:15537701 | involved in, IEA
- Ap3d1 (adaptor-related protein complex 3, delta 1 subunit): acts upstream of or within, IMP (occurs in brain) PMID:15860731 | involved in, IBA
- Syngr1 (synaptogyrin 1): involved in, ISS; IBA; ISO; IEA
- Syngr2 (synaptogyrin 2): involved in, ISS; IBA; ISO
- Syngr3 (synaptogyrin 3): involved in, IBA
- Syngr4 (synaptogyrin 4): involved in, IBA
- Tor1a (torsin family 1, member A (torsin A)): involved in, ISS; IEA; ISO

Further genes annotated to more specific terms (14):
Prrt2 Snap23 Snap25 Snap29 Snap47 Snapin Stx11 Stx19 Stx1b Stx2 Stxbp1 Syt1 Vamp1 Vamp2

Identifier: GO:0048499
Synonyms: synaptic vesicle membrane organisation
Parent terms: is a membrane organization; part of endomembrane system organization
Child terms with annotated genes: synaptic vesicle fusion to presynaptic active zone membrane (14)
